Organism: Homo sapiens
Source: ChEA3, ARCHS4 co-expression library
Content: the 300 genes whose expression follows the factor's most closely across public RNA-seq samples

Co-expressed genes (300):
CAMK2A, KIF5A, KCNA2, SV2B, NAPB, KCNJ9, MTURN, PPP2R2C, AK5, MAP1A, FAIM2, DNM1, SLC12A5, TPPP, SYN2, PHYHIP, SLC17A7, HPCAL4, PACSIN1, DNAJC6, IDS, SNCB, PRKAR1B, KIAA0513, CPLX2,
SLC6A17, SYN1, TMOD2, RAB6B, SYP, PHF24, STX1B, RBFOX1, PNMA8B, RPH3A, DIRAS2, RIMS3, DLGAP1, NDRG4, STXBP1, RAPGEF4, OLFM1, SULT4A1, LGI3, GRIN1, ATP2B3, SNAP91, NCS1, SCN2B, SYNGR1,
NGEF, UNC13A, ATP1A3, GABRD, CEND1, LYNX1, CREG2, GNAO1, CALM1, SNAP25, TMEM151B, CALM3, GAS7, BRSK1, CA11, CAMK2B, RUNDC3A, B3GAT1, CADM2, SCAMP5, PREPL, BSN, ATP2B2, DLG4, KIF1A,
CPLX1, KCNT1, SNPH, NRGN, PSD3, SEPTIN4, CHN1, RAB3A, NCDN, KIAA1549L, MBP, RAPGEF5, GABBR1, KCNS1, DOCK3, CNTNAP1, IQSEC3, FRMPD4, JPH3, RASGRF1, PEX5L, KNDC1, NAP1L2, SCN2A, GPR158,
CADM3, MAPK8IP2, FAM131B, TUBB4A, SH3GL2, ADAM22, GRIN2A, SV2A, CAMK2N1, UNC80, SLC8A2, SHC3, HAPLN4, PNMA2, KCNB1, VAMP2, SRCIN1, ANK2, NPTXR, JPH4, ARHGEF9, RBFOX3, TMEM59L, CLIP3, MOBP,
CABP1, PSD, SEPTIN5, VSNL1, CAMKK1, ADCY1, CLSTN1, ASPNAT, ARNT2, APLP1, UNC5A, DLG2, NRXN2, KCNJ4, GABBR2, DNM3, CHRM1, DDN, PLCB1, DIRAS1, MAPK8IP1, GABRA1, ST8SIA3, NDRG2, PPP3R1,
ADAM11, MYO5A, ATP9A, FAM163B, SPTBN4, MAPRE3, PPFIA4, CAMKK2, KCNQ2, ATRNL1, SCN1B, SCN8A, YWHAH, MAPT, FRRS1L, KCNA1, NSF, MPPED1, LONRF2, KIF3C, FBXL16, KCNC1, KCNH3, GRIN2B, RGS7BP,
ARHGEF4, CLCN4, YWHAG, CNKSR2, NFASC, PRRT2, CLSTN3, HCN1, CACNG3, GABRG2, EPB41L1, PITPNM3, ARHGDIG, PLEKHB1, TMEM151A, CDH22, LRTM2, ABCA2, SYT11, PIANP, AGAP2, KALRN, GALNT17, RIMS1, NMNAT2,
TTBK1, KCNMA1, PRKCB, APBA1, RTN3, ADGRB2, PLP1, NPTX1, GRM5, SLC24A2, MGAT5B, KCNV1, SYT1, LMTK1, SPARCL1, DYNC1I1, ACSL6, SLC4A10, STX1A, PDZD4, MAP2, RASGRF2, SEC14L5, TMEM130, IQSEC2,
KCNC2, WSCD2, GABRA4, CLVS2, RAB3C, PAQR6, APBB1, HSPA12A, PGBD5, BCL2L2, FUT9, TTLL7, ATP1A2, NALCN, PNMA3, FGF1, CALN1, TCEAL6, PI4KA, SEPTIN3, PDE2A, CDK5R2, SLC6A7, NAP1L5, GDI1,
ARHGEF25, SEPTIN8, STXBP5L, KCTD16, THRA, REPS2, CNTN1, SYT7, MCF2L, TRIM2, SLC22A17, RNF112, SPTAN1, NYAP1, UNC13C, RAP1GAP, MICU3, STMN3, SVOP, CHST1, KCNQ5, CHD5, ATP6V0A1, DCLK1, HPCA,
ARHGAP21, BRSK2, LMTK3, MOG, CTNND2, SMIM10L2A, NRXN3, CARNS1, RTN1, SPTBN2, NTRK3, GABRB2, PPFIA3, OTUD7A, SCN4B, BEND6, CNTNAP4, GALNT9, ANKRD24, HCN2, PRR18, NPTN, CBX7, SLC60A1, KIF1B

Transcription factor: ZNF365 (zinc finger protein 365)
